GO term: transcription factor TFIIE complex
Species: Bos taurus
Database: Gene Ontology annotations
Description: A transcription factor which in humans consists of a complex of two alpha and two beta chains. Recruits TFIIH to the initiation complex and helps activate both RNA polymerase II and TFIIH.
Identifier: GO:0005673
Parent terms: is a RNA polymerase II transcription regulator complex; part of RNA polymerase II, holoenzyme
Aspect: cellular component
Evidence codes: IBA biological aspect of ancestor; IEA electronic annotation

Genes annotated directly (2):
- GTF2E1 (general transcription factor IIE subunit 1): part of, IBA
- GTF2E2 (general transcription factor IIE subunit 2): part of, IEA; IBA
